Bacterial Deoxy-D-manno-octulosonate 8-phosphate synthase (Bact kdsA)
Therapeutic Target Database, literature-reported target

Gene: Bact kdsA
Synonyms: kdsA; Phospho-2-dehydro-3-deoxyoctonate aldolase; KDOPS; KDOP synthase; KDO8PS; KDO8P synthase; KDO8-P synthase; KDO-8-phosphate synthetase; 3-deoxy-D-manno-octulosonic acid 8-phosphate synthetase; 3-Deoxy-d-manno-2-octulosonate-8-phosphate synthase; 2-dehydro-3-deoxyphosphooctonate aldolase
Class: Alkyl aryl transferase
Function: Synthesis of KDO 8-P which is required for lipid A maturation and cellular growth.

Drugs by highest clinical status
Investigative: Ribose-5-Phosphate (inhibitor); Arabinose-5-Phosphate (inhibitor); 1-Deoxy-Ribofuranose-5'-Phosphate (inhibitor); 3-Fluoro-2-(Phosphonooxy)Propanoic Acid (inhibitor); Erythose-4-Phosphate (inhibitor); 2-(Phosphonooxy)Butanoic Acid (inhibitor); Phosphoenolpyruvate (inhibitor); 2-Phosphoglyceric Acid (inhibitor)
